Set: PMC6503873-aging-11-101904-s002.xlsx-CON Vs ECC O-Unique CON Up-Regulated
Species: Homo sapiens
Database: Enrichr library Rummagene signatures
Study: PMC6503873
Set type: gene sets mined from supplementary tables of open-access papers
Resource: https://rummagene.com/

Labelled up (64):
- TANGO2 (transport and golgi organization 2 homolog)
- ATOH8 (atonal bHLH transcription factor 8)
- EPB41L3 (erythrocyte membrane protein band 4.1 like 3)
- FBLIM1 (filamin binding LIM protein 1)
- CDC14B (cell division cycle 14B)
- ORAI2 (ORAI calcium release-activated calcium modulator 2)
- LGALS9B (galectin 9B)
- MYO5A (myosin VA)
- DDN (dendrin)
- CHRND (cholinergic receptor nicotinic delta subunit)
- LGALS9C (galectin 9C)
- PTGFR (prostaglandin F receptor)
- LOX (lysyl oxidase)
- ACP2 (acid phosphatase 2, lysosomal)
- GLMP (glycosylated lysosomal membrane protein)
- PLCE1 (phospholipase C epsilon 1)
- DACH1 (dachshund family transcription factor 1)
- SNED1 (sushi, nidogen and EGF like domains 1)
- NAP1L5 (nucleosome assembly protein 1 like 5)
- CLCN7 (Cl-/H+ antiporter 7)
- COL4A3 (collagen type IV alpha 3 chain)
- MCTP1 (multiple C2 and transmembrane domain containing 1)
- PTMS (parathymosin)
- PPP1R13L (protein phosphatase 1 regulatory subunit 13 like)
- ECSCR (endothelial cell surface expressed chemotaxis and apoptosis regulator)
- KIF9 (kinesin family member 9)
- NCS1 (neuronal calcium sensor 1)
- CYP26B1 (cytochrome P450 family 26 subfamily B member 1)
- KCNN3 (potassium calcium-activated channel subfamily N member 3)
- PLP2 (proteolipid protein 2)
- MARK1 (microtubule affinity regulating kinase 1)
- PLA2G15 (phospholipase A2 group XV)
- ASAH1 (N-acylsphingosine amidohydrolase 1)
- CDC14C (cell division cycle 14C)
- COL1A2 (collagen type I alpha 2 chain)
- SGSM2 (small G protein signaling modulator 2)
- CCDC88C (coiled-coil and HOOK domain protein 88C)
- ANGPTL4 (angiopoietin like 4)
- CFB (complement factor B)
- PSD3 (pleckstrin and Sec7 domain containing 3)
- ZNF629 (zinc finger protein 629)
- PCOLCE (procollagen C-endopeptidase enhancer)
- VCAM1 (vascular cell adhesion molecule 1)
- ZBTB9 (zinc finger and BTB domain containing 9)
- PAMR1 (peptidase domain containing associated with muscle regeneration 1)
- LOXL4 (lysyl oxidase like 4)
- LRRC30 (leucine rich repeat containing 30)
- UGGT2 (UDP-glucose glycoprotein glucosyltransferase 2)
- GRAMD4 (GRAM domain containing 4)
- TIAM2 (TIAM Rac1 associated GEF 2)
- LGALS9 (galectin 9)
- TRIM52 (tripartite motif containing 52)
- TMEM176A (transmembrane protein 176A)
- ACCS (1-aminocyclopropane-1-carboxylate synthase homolog (inactive))
- RHOBTB2 (Rho related BTB domain containing 2)
- NABP1 (nucleic acid binding protein 1)
- MAP3K8 (mitogen-activated protein kinase kinase kinase 8)
- TRIM25 (tripartite motif containing 25)
- ESYT1 (extended synaptotagmin 1)
- UAP1L1 (UDP-N-acetylglucosamine pyrophosphorylase 1 like 1)
- TRAF5 (TNF receptor associated factor 5)
- CPNE8 (copine 8)
- SIRAL2 (SIR2 antiphage like 2)
- TMED3 (transmembrane p24 trafficking protein 3)
